Gene signatures from one study
Organism: Homo sapiens
Source: MSigDB 2026.2.Hs, chemical and genetic perturbations
Publication: Sartipy P and Loskutoff DJ, PMID 14530283

We have employed microarray technology using RNA from normal 3T3-L1 adipocytes and from 3T3-L1 adipocytes made insulin-resistant by treatment with tumor necrosis factor-alpha to identify a new class of insulin-responsive genes. These genes continued to respond normally to insulin even though the adipocytes themselves were metabolically insulin-resistant, i.e. they displayed a significantly decreased rate of insulin-stimulated glucose uptake. Approximately 12,000 genes/expressed sequence tags (ESTs) were screened. Of these, 40 genes/ESTs were identified that became insulin-resistant as expected (e.g. Socs-3, junB, and matrix metalloproteinase-11). However, 61 genes/ESTs continued to respond normally to insulin. Although some of these genes were previously shown to be regulated by insulin (e.g. Glut-1 and beta3-adrenergic receptor), other novel insulin-sensitive genes were also identified (e.g. Egr-1, epiregulin, Fra-1, and ABCA1). Real-time reverse transcription-PCR analysis confirmed the expression patterns of several of the differentially expressed genes. One gene that remained insulin-sensitive in the insulin-resistant adipocytes is the transcription factor Egr-1. Using an antisense strategy, we show that tissue factor and macrophage colony-stimulating factor, two cardiovascular risk factors, are downstream EGR-1 target genes in the adipocyte. Taken together, these data support the hypothesis that some signaling pathways remain insulin-sensitive in metabolically insulin-resistant adipocytes. These pathways may promote abnormal gene expression in hyperinsulinemic states like obesity and type II diabetes and thus may contribute to pathologies associated with these conditions.

SARTIPY_BLUNTED_BY_INSULIN_RESISTANCE_DN
Genes down-regulated in 3T3-L1 cells (adipocyte) by insulin but displayed blunted response to insulin the insulin resistant cells. Source: Table 5. Study organism: Mus musculus.
18 genes: ACVR1, CDK1, CDKN1B, DBP, GADD45A, HERPUD1, INTS9, MMP11, MPDZ, NUPR1, PDK4, RALGDS, RARG, RERE, SESN1, SGF29, TRIB3, UBE2H

SARTIPY_BLUNTED_BY_INSULIN_RESISTANCE_UP
Genes up-regulated in 3T3-L1 cells (adipocyte) by insulin but displayed blunted response to insulin the insulin resistant cells. Source: Table 4. Study organism: Mus musculus.
17 genes: CCDC86, PKD2, NAB2, RGL1, LRRFIP1, JUNB, FRMD6, CD4, SERPINE1, CXCL3, SOCS3, NFIL3, SKIL, PPRC1, MNDA, AK4, SNTB2

SARTIPY_NORMAL_AT_INSULIN_RESISTANCE_DN
Genes down-regulated in 3T3-L1 cells (adipocyte) by insulin which continued to respond normally to insulin in the insulin resistant cells. Source: Table 3. Study organism: Mus musculus.
19 genes: CREBRF, TAB3, CCNG2, ABCA1, HMGB2, NR1D2, GAB1, TXNIP, ETFBKMT, ADRB3, SIX5, PIK3C3, FBXO45, CLMB, B3GALT2, KLHL24, RSRP1, TCTA, PTGFR

SARTIPY_NORMAL_AT_INSULIN_RESISTANCE_UP
Genes up-regulated in 3T3-L1 cells (adipocyte) by insulin which continued to respond normally to insulin in the insulin resistant cells. Source: Table 2. Study organism: Mus musculus.
30 genes: AK4, B3GNT2, BHLHE40, BYSL, CCL2, CCL7, CDR2, DUSP6, EREG, FOSL1, HMGCR, HMOX1, IER2, MAK16, NOCT, NOP56, NOP58, NOPCHAP1, PHLDA1, PPAN, PTGES, SLC25A28, SLC2A1, SPRED2, SPSB1, SRR, SRXN1, SYNJ2, TUBB2A, TUBB6
